central brain primordium (part 2 of 3)
Drosophila melanogaster, Alliance of Genome Resources curated wild-type expression

Primordium of the embryonic central brain in the extended germ band and dorsal closure embryo.

Identifier: FBbt:00005542
Parent terms: is a developing embryonic structure; is a primordium; is a anterior ectoderm derivative; part of extended germ band embryo; part of dorsal closure embryo
Child terms with annotated genes: anterior protocerebral neuromere (1); mushroom body primordium (23); pars intercerebralis primordium (38); protocerebrum primordium (8); procephalic glioblast (3); pars lateralis primordium (2)

Genes expressed here, continued:
- CG11123: (embryonic stage 12, RNA in situ); (embryonic stage 11, RNA in situ)
- Mitf: (embryonic stage 12, RNA in situ); (embryonic stage 11, RNA in situ); 2 more
- fd96Ca: (embryonic stage 9, RNA in situ); (embryonic stage 10, RNA in situ)
- Brd7-9 (Bromodomain containing 7/9): (embryonic stage 11, RNA in situ); (embryonic stage 9, RNA in situ); 2 more
- Map205: (embryonic stage 12, RNA in situ); (embryonic stage 11, RNA in situ)
- tna: (embryonic stage 12, RNA in situ); (embryonic stage 9, RNA in situ); 2 more
- Lrt: (embryonic stage 9, RNA in situ); (embryonic stage 10, RNA in situ)
- Nhe2: (embryonic stage 12, RNA in situ); (embryonic stage 11, RNA in situ); 2 more
- CG31365: (embryonic stage 9, RNA in situ); (embryonic stage 11, RNA in situ); 2 more
- TP53INP: (embryonic stage 9, RNA in situ); (embryonic stage 10, RNA in situ); 2 more
- Mlf: (embryonic stage 11, RNA in situ); (embryonic stage 12, RNA in situ)
- cutlet (cutlet): (embryonic stage 10, RNA in situ); (embryonic stage 9, RNA in situ); 2 more
- Zn72D: (embryonic stage 10, RNA in situ); (embryonic stage 9, RNA in situ); 2 more
- spd-2: (embryonic stage 9, RNA in situ); (embryonic stage 12, RNA in situ); 2 more
- Glos: (embryonic stage 10, RNA in situ); (embryonic stage 11, RNA in situ); 2 more
- Pak: (embryonic stage 11, RNA in situ); (embryonic stage 12, RNA in situ); 2 more
- Cyt-b5: (embryonic stage 9, RNA in situ); (embryonic stage 10, RNA in situ)
- L: (embryonic stage 9, RNA in situ); (embryonic stage 11, RNA in situ); 2 more
- TER94: (embryonic stage 12, RNA in situ); (embryonic stage 11, RNA in situ)
- ci: (embryonic stage 9, RNA in situ); (embryonic stage 10, RNA in situ)
- Cpsf6: (embryonic stage 11, RNA in situ); (embryonic stage 12, RNA in situ)
- Nek2 (Nek2): (embryonic stage 9, RNA in situ); (embryonic stage 10, RNA in situ)
- Poc1: (embryonic stage 10, RNA in situ); (embryonic stage 9, RNA in situ); 2 more
- CG3408: (embryonic stage 11, RNA in situ); (embryonic stage 12, RNA in situ)
- Sf3b5: (embryonic stage 12, RNA in situ); (embryonic stage 11, RNA in situ)
- CaMKII: (embryonic stage 11, RNA in situ); (embryonic stage 12, RNA in situ)
- x16: (embryonic stage 12, RNA in situ); (embryonic stage 10, RNA in situ); 2 more
- CG14042: (embryonic stage 12, RNA in situ); (embryonic stage 11, RNA in situ)
- CG1620: (embryonic stage 11, RNA in situ); (embryonic stage 12, RNA in situ)
- comm2: (embryonic stage 9, RNA in situ); (embryonic stage 10, RNA in situ)
- Esp: (embryonic stage 9, RNA in situ); (embryonic stage 11, RNA in situ); 2 more
- Hmu: (embryonic stage 11, RNA in situ); (embryonic stage 12, RNA in situ)
- tsl: (embryonic stage 10, RNA in situ); (embryonic stage 9, RNA in situ)
- CG8001: (embryonic stage 9, RNA in situ); (embryonic stage 10, RNA in situ)
- CG3036: (embryonic stage 11, RNA in situ); (embryonic stage 12, RNA in situ)
- btd: (embryonic stage 10, RNA in situ); (embryonic stage 9, RNA in situ); 2 more
- Rpt3R: (embryonic stage 12, RNA in situ); (embryonic stage 11, RNA in situ)
- vls: (embryonic stage 9, RNA in situ); (embryonic stage 10, RNA in situ)
- SoxN: (embryonic stage 10, RNA in situ); (embryonic stage 11, RNA in situ); 2 more
- Atg4b: (embryonic stage 11, RNA in situ); (embryonic stage 10, RNA in situ); 2 more
- skl: (embryonic stage 11, RNA in situ); (embryonic stage 12, RNA in situ); 2 more
- lin-28 (lin-28): (embryonic stage 10, RNA in situ); (embryonic stage 9, RNA in situ); 2 more
- SP1173: (embryonic stage 11, RNA in situ); (embryonic stage 12, RNA in situ)
- CG4612: (embryonic stage 12, RNA in situ); (embryonic stage 11, RNA in situ)
- CG32354: (embryonic stage 10, RNA in situ); (embryonic stage 9, RNA in situ)
- Nup35: (embryonic stage 10, RNA in situ); (embryonic stage 11, RNA in situ); 2 more
- lov: (embryonic stage 10, RNA in situ); (embryonic stage 9, RNA in situ)
- asp: (embryonic stage 11, RNA in situ); (embryonic stage 12, RNA in situ)
- phyl: (embryonic stage 10, RNA in situ); (embryonic stage 11, RNA in situ); 2 more
- hbn: (embryonic stage 12, RNA in situ); (embryonic stage 9, RNA in situ); 2 more
- Nasp: (embryonic stage 9, RNA in situ); (embryonic stage 12, RNA in situ); 2 more
- HP1c: (embryonic stage 12, RNA in situ); (embryonic stage 11, RNA in situ)
- Sulf1: (embryonic stage 9, RNA in situ); (embryonic stage 11, RNA in situ); 2 more
- CG44774: (embryonic stage 12, RNA in situ); (embryonic stage 11, RNA in situ)
- Evi5: (embryonic stage 11, RNA in situ); (embryonic stage 12, RNA in situ)
- smid: (embryonic stage 12, RNA in situ); (embryonic stage 11, RNA in situ)
- GAA1: (embryonic stage 11, RNA in situ); (embryonic stage 10, RNA in situ); 2 more
- CG15012: (embryonic stage 10, RNA in situ); (embryonic stage 12, RNA in situ); 2 more
- Arl8: (embryonic stage 12, RNA in situ); (embryonic stage 11, RNA in situ)
- CG6791: (embryonic stage 10, RNA in situ); (embryonic stage 9, RNA in situ); 2 more
- CG14883: (embryonic stage 11, RNA in situ); (embryonic stage 12, RNA in situ)
- Srrm234: (embryonic stage 11, RNA in situ); (embryonic stage 12, RNA in situ); 2 more
- ben: (embryonic stage 11, RNA in situ); (embryonic stage 12, RNA in situ)
- CG4230: (embryonic stage 9, RNA in situ); (embryonic stage 10, RNA in situ); 2 more
- CG4022: (embryonic stage 11, RNA in situ); (embryonic stage 12, RNA in situ)
- CG4282: (embryonic stage 11, RNA in situ); (embryonic stage 12, RNA in situ)
- hd: (embryonic stage 9, RNA in situ); (embryonic stage 12, RNA in situ); 2 more
- RNaseX25: (embryonic stage 10, RNA in situ); (embryonic stage 11, RNA in situ); 2 more
- XNP: (embryonic stage 11, RNA in situ); (embryonic stage 12, RNA in situ); 2 more
- wdn: (embryonic stage 12, RNA in situ); (embryonic stage 9, RNA in situ); 2 more
- alphaTub67C: (embryonic stage 12, RNA in situ); (embryonic stage 11, RNA in situ)
- hng2: (embryonic stage 10, RNA in situ); (embryonic stage 12, RNA in situ); 2 more
- TTLL4B: (embryonic stage 11, RNA in situ); (embryonic stage 9, RNA in situ); 2 more
- Nrg: (embryonic stage 11, RNA in situ); (embryonic stage 12, RNA in situ)
- Tet: (embryonic stage 11, RNA in situ); (embryonic stage 9, RNA in situ); 2 more
- link: (embryonic stage 9, RNA in situ); (embryonic stage 10, RNA in situ)
- pav: (embryonic stage 12, RNA in situ); (embryonic stage 11, RNA in situ); 2 more
- CG9346: (embryonic stage 12, RNA in situ); (embryonic stage 11, RNA in situ)
- Hsp23: (embryonic stage 11, RNA in situ); (embryonic stage 12, RNA in situ)
- CG32066 (uncharacterized protein): (embryonic stage 10, RNA in situ); (embryonic stage 9, RNA in situ)
- CtsL1: (embryonic stage 12, RNA in situ); (embryonic stage 11, RNA in situ); 2 more
- Gbeta13F: (embryonic stage 11, RNA in situ); (embryonic stage 12, RNA in situ)
- ktub: (embryonic stage 12, RNA in situ); (embryonic stage 9, RNA in situ); 2 more
- Mob4: (embryonic stage 12, RNA in situ); (embryonic stage 11, RNA in situ)
- svp: (embryonic stage 12, RNA in situ); (embryonic stage 10, RNA in situ); 2 more
- Rpn8: (embryonic stage 11, RNA in situ); (embryonic stage 12, RNA in situ)
- Cad74A: (embryonic stage 11, RNA in situ); (embryonic stage 12, RNA in situ); 2 more
- CG12299: (embryonic stage 11, RNA in situ); (embryonic stage 12, RNA in situ)
- CG11593: (embryonic stage 11, RNA in situ); (embryonic stage 12, RNA in situ)
- IntS4: (embryonic stage 10, RNA in situ); (embryonic stage 12, RNA in situ); 2 more
- naz: (embryonic stage 12, RNA in situ); (embryonic stage 11, RNA in situ)
- dmrt99B (doublesex-Mab related 99B): (embryonic stage 9, RNA in situ); (embryonic stage 10, RNA in situ); 2 more
- CG33158: (embryonic stage 11, RNA in situ); (embryonic stage 12, RNA in situ)
- CG31875: (embryonic stage 9, RNA in situ); (embryonic stage 10, RNA in situ); 2 more
- Nnf1a: (embryonic stage 10, RNA in situ); (embryonic stage 9, RNA in situ); 2 more
- RnpS1: (embryonic stage 11, RNA in situ); (embryonic stage 10, RNA in situ); 2 more
- Optix: (embryonic stage 9, RNA in situ); (embryonic stage 10, RNA in situ); 2 more
- Rho1: (embryonic stage 11, RNA in situ); (embryonic stage 12, RNA in situ)
- cic: (embryonic stage 9, RNA in situ); (embryonic stage 10, RNA in situ)
- CG3625: (embryonic stage 11, RNA in situ); (embryonic stage 12, RNA in situ)
- RhoU: (embryonic stage 12, RNA in situ); (embryonic stage 10, RNA in situ); 2 more
- slp2: (embryonic stage 12, RNA in situ); (embryonic stage 11, RNA in situ); 2 more
- exd: (embryonic stage 10, RNA in situ); (embryonic stage 12, RNA in situ); 2 more
- CG5160: (embryonic stage 9, RNA in situ); (embryonic stage 10, RNA in situ)
- CG2915: (embryonic stage 9, RNA in situ); (embryonic stage 10, RNA in situ)
- comm: (embryonic stage 12, RNA in situ); (embryonic stage 10, RNA in situ); 2 more
- Caf1-55: (embryonic stage 12, RNA in situ); (embryonic stage 9, RNA in situ); 2 more
- SC35 (SR family splicing factor SC35): (embryonic stage 11, RNA in situ); (embryonic stage 12, RNA in situ)
- row (relative of woc): (embryonic stage 11, RNA in situ); (embryonic stage 9, RNA in situ); 2 more
- mask: (embryonic stage 11, RNA in situ); (embryonic stage 12, RNA in situ)
- achi: (embryonic stage 11, RNA in situ); (embryonic stage 12, RNA in situ); 2 more
- Su(var)205 (Suppressor of variegation 205): (embryonic stage 11, RNA in situ); (embryonic stage 12, RNA in situ)
- shg (shotgun): (embryonic stage 10, RNA in situ); (embryonic stage 9, RNA in situ)
- Septin2: (embryonic stage 9, RNA in situ); (embryonic stage 10, RNA in situ); 2 more
- MESR4: (embryonic stage 11, RNA in situ); (embryonic stage 12, RNA in situ)
- grn: (embryonic stage 9, RNA in situ); (embryonic stage 12, RNA in situ); 2 more
- Unr: (embryonic stage 12, RNA in situ); (embryonic stage 11, RNA in situ)
- mirr: (embryonic stage 11, RNA in situ); (embryonic stage 9, RNA in situ); 2 more
- wac: (embryonic stage 12, RNA in situ); (embryonic stage 11, RNA in situ)
- Art4: (embryonic stage 9, RNA in situ); (embryonic stage 11, RNA in situ); 2 more
- Hs3st-A: (embryonic stage 11, RNA in situ); (embryonic stage 12, RNA in situ)
- CG8149: (embryonic stage 11, RNA in situ); (embryonic stage 12, RNA in situ)
- CBP: (embryonic stage 12, RNA in situ); (embryonic stage 11, RNA in situ); 2 more
- salr: (embryonic stage 12, RNA in situ); (embryonic stage 11, RNA in situ)
- alpha-Spec: (embryonic stage 12, RNA in situ); (embryonic stage 11, RNA in situ)
- Traf4: (embryonic stage 12, RNA in situ); (embryonic stage 10, RNA in situ); 2 more
- apt: (embryonic stage 9, RNA in situ); (embryonic stage 10, RNA in situ); 2 more
- CG6693: (embryonic stage 12, RNA in situ); (embryonic stage 11, RNA in situ); 2 more
- CG8152: (embryonic stage 12, RNA in situ); (embryonic stage 11, RNA in situ)
- MED6: (embryonic stage 12, RNA in situ); (embryonic stage 9, RNA in situ); 2 more
- Atu: (embryonic stage 11, RNA in situ); (embryonic stage 10, RNA in situ); 2 more
- Cpsf73: (embryonic stage 12, RNA in situ); (embryonic stage 9, RNA in situ); 2 more
- l(3)05822: (embryonic stage 12, RNA in situ); (embryonic stage 11, RNA in situ)
- Cph (Chronophage): (embryonic stage 12, RNA in situ); (embryonic stage 9, RNA in situ); 2 more
- Kaz: (embryonic stage 12, RNA in situ); (embryonic stage 11, RNA in situ)
- bru3: (embryonic stage 12, RNA in situ); (embryonic stage 11, RNA in situ)
- wrapper: (embryonic stage 12, RNA in situ); (embryonic stage 11, RNA in situ)
- REPTOR: (embryonic stage 9, RNA in situ); (embryonic stage 12, RNA in situ); 2 more
- Sce: (embryonic stage 10, RNA in situ); (embryonic stage 9, RNA in situ); 2 more
- ctp: (embryonic stage 12, RNA in situ); (embryonic stage 11, RNA in situ); 2 more
- CG7156: (embryonic stage 12, RNA in situ); (embryonic stage 11, RNA in situ)
- CG5235: (embryonic stage 11, RNA in situ); (embryonic stage 10, RNA in situ); 2 more
- CG31122: (embryonic stage 12, RNA in situ); (embryonic stage 11, RNA in situ)
- Dg: (embryonic stage 12, RNA in situ); (embryonic stage 10, RNA in situ); 6 more
- CG30427: (embryonic stage 10, RNA in situ); (embryonic stage 9, RNA in situ)
- Nup62: (embryonic stage 12, RNA in situ); (embryonic stage 11, RNA in situ)
- COX5B: (embryonic stage 11, RNA in situ); (embryonic stage 12, RNA in situ)
- PolE4: (embryonic stage 12, RNA in situ); (embryonic stage 11, RNA in situ)
- CG9588 (uncharacterized protein): (embryonic stage 11, RNA in situ); (embryonic stage 12, RNA in situ)
- bsk: (embryonic stage 12, RNA in situ); (embryonic stage 10, RNA in situ); 2 more
- CG12581: (embryonic stage 10, RNA in situ); (embryonic stage 9, RNA in situ)
- eya: (embryonic stage 11, RNA in situ); (embryonic stage 9, RNA in situ); 2 more
- Etl1: (embryonic stage 12, RNA in situ); (embryonic stage 11, RNA in situ)
- bnb (bangles and beads): (embryonic stage 10, RNA in situ); (embryonic stage 9, RNA in situ)
- HLH4C: (embryonic stage 11, RNA in situ); (embryonic stage 12, RNA in situ)
- Hsdl2: (embryonic stage 10, RNA in situ); (embryonic stage 9, RNA in situ)
- Su(var)3-7 (Suppressor of variegation 3-7): (embryonic stage 10, RNA in situ); (embryonic stage 9, RNA in situ); 2 more
- Dph2: (embryonic stage 12, RNA in situ); (embryonic stage 11, RNA in situ)
- CG11902: (embryonic stage 12, RNA in situ); (embryonic stage 11, RNA in situ)
- wor: (embryonic stage 9, RNA in situ); (embryonic stage 12, RNA in situ); 2 more
- CG2147: (embryonic stage 12, RNA in situ); (embryonic stage 11, RNA in situ)
- run: (embryonic stage 9, RNA in situ); (embryonic stage 10, RNA in situ); 2 more
- Agps: (embryonic stage 12, RNA in situ); (embryonic stage 11, RNA in situ)
- Nopp140: (embryonic stage 9, RNA in situ); (embryonic stage 10, RNA in situ)
- CG4133: (embryonic stage 11, RNA in situ); (embryonic stage 12, RNA in situ)
- Taf13: (embryonic stage 9, RNA in situ); (embryonic stage 10, RNA in situ)
- ASPP: (embryonic stage 9, RNA in situ); (embryonic stage 10, RNA in situ)
- Inx2: (embryonic stage 12, RNA in situ); (embryonic stage 10, RNA in situ); 2 more
- Fer1: (embryonic stage 11, RNA in situ); (embryonic stage 12, RNA in situ)
- zf30C: (embryonic stage 10, RNA in situ); (embryonic stage 9, RNA in situ); 2 more
- Klp67A: (embryonic stage 12, RNA in situ); (embryonic stage 11, RNA in situ)
- Grip84: (embryonic stage 11, RNA in situ); (embryonic stage 12, RNA in situ)
- Tsp: (embryonic stage 11, RNA in situ); (embryonic stage 12, RNA in situ); 2 more
- CG9705: (embryonic stage 12, RNA in situ); (embryonic stage 11, RNA in situ)
- Pdcd4: (embryonic stage 9, RNA in situ); (embryonic stage 11, RNA in situ); 2 more
- Sema1a: (embryonic stage 11, RNA in situ); (embryonic stage 12, RNA in situ)
- CG4328: (embryonic stage 12, RNA in situ); (embryonic stage 11, RNA in situ)
- CG1354: (embryonic stage 12, RNA in situ); (embryonic stage 11, RNA in situ)
- Gnf1: (embryonic stage 10, RNA in situ); (embryonic stage 9, RNA in situ)
- Adf1: (embryonic stage 12, RNA in situ); (embryonic stage 11, RNA in situ)
- Orc2: (embryonic stage 9, RNA in situ); (embryonic stage 11, RNA in situ); 2 more
- Mes2: (embryonic stage 12, RNA in situ); (embryonic stage 11, RNA in situ); 2 more
- Bap60: (embryonic stage 12, RNA in situ); (embryonic stage 11, RNA in situ)
- CG12702: (embryonic stage 11, RNA in situ); (embryonic stage 12, RNA in situ)
- E(spl)m3-HLH: (embryonic stage 9, RNA in situ); (embryonic stage 10, RNA in situ); 2 more
- l(2)37Cb: (embryonic stage 11, RNA in situ); (embryonic stage 12, RNA in situ)
- E2f2: (embryonic stage 11, RNA in situ); (embryonic stage 12, RNA in situ)
- DCTN2-p50: (embryonic stage 12, RNA in situ); (embryonic stage 11, RNA in situ)
- RhoGAP71E: (embryonic stage 12, RNA in situ); (embryonic stage 9, RNA in situ); 2 more
- Ipo9: (embryonic stage 12, RNA in situ); (embryonic stage 11, RNA in situ)
- TfIIS: (embryonic stage 12, RNA in situ); (embryonic stage 11, RNA in situ)
- oaf: (embryonic stage 10, RNA in situ); (embryonic stage 9, RNA in situ)
- CG12605: (embryonic stage 12, RNA in situ); (embryonic stage 11, RNA in situ)
- esn: (embryonic stage 9, RNA in situ); (embryonic stage 10, RNA in situ)
- rngo: (embryonic stage 11, RNA in situ); (embryonic stage 10, RNA in situ); 2 more
- CG10979: (embryonic stage 11, RNA in situ); (embryonic stage 12, RNA in situ)
- CSN6: (embryonic stage 11, RNA in situ); (embryonic stage 12, RNA in situ)
- Cap-G: (embryonic stage 12, RNA in situ); (embryonic stage 11, RNA in situ)
- chif: (embryonic stage 9, RNA in situ); (embryonic stage 11, RNA in situ); 2 more
- CNBP: (embryonic stage 12, RNA in situ); (embryonic stage 11, RNA in situ)
- Ets65A: (embryonic stage 12, RNA in situ); (embryonic stage 11, RNA in situ)
- MED27: (embryonic stage 11, RNA in situ); (embryonic stage 12, RNA in situ)
- CalpA: (embryonic stage 11, RNA in situ); (embryonic stage 12, RNA in situ); 2 more
- Sec13: (embryonic stage 12, RNA in situ); (embryonic stage 11, RNA in situ)
- CG16952: (embryonic stage 10, RNA in situ); (embryonic stage 9, RNA in situ); 2 more
- CG11504: (embryonic stage 12, RNA in situ); (embryonic stage 11, RNA in situ)
- bib: (embryonic stage 12, RNA in situ); (embryonic stage 11, RNA in situ)
- mira: (embryonic stage 10, RNA in situ); (embryonic stage 9, RNA in situ); 2 more
- scrt: (embryonic stage 9, RNA in situ); (embryonic stage 11, RNA in situ); 2 more
- CG4455: (embryonic stage 10, RNA in situ); (embryonic stage 12, RNA in situ); 2 more
- CG1663: (embryonic stage 9, RNA in situ); (embryonic stage 10, RNA in situ)
- CG17724: (embryonic stage 12, RNA in situ); (embryonic stage 11, RNA in situ); 2 more
- Cdk8: (embryonic stage 11, RNA in situ); (embryonic stage 12, RNA in situ)
- Lpin: (embryonic stage 12, RNA in situ); (embryonic stage 11, RNA in situ)
- Map60 (Microtubule-associated protein 60): (embryonic stage 10, RNA in situ); (embryonic stage 12, RNA in situ); 2 more
- ncd: (embryonic stage 10, RNA in situ); (embryonic stage 11, RNA in situ); 2 more
- l(1)sc: (embryonic stage 11, RNA in situ); (embryonic stage 12, RNA in situ); 2 more
- Pc: (embryonic stage 12, RNA in situ); (embryonic stage 11, RNA in situ)
- Pop2: (embryonic stage 12, RNA in situ); (embryonic stage 10, RNA in situ); 2 more
- CG7379: (embryonic stage 12, RNA in situ); (embryonic stage 11, RNA in situ)
- yem: (embryonic stage 10, RNA in situ); (embryonic stage 11, RNA in situ); 2 more
- Polr2B: (embryonic stage 11, RNA in situ); (embryonic stage 12, RNA in situ)
- CG12391: (embryonic stage 9, RNA in situ); (embryonic stage 12, RNA in situ); 2 more
- Mps1: (embryonic stage 12, RNA in situ); (embryonic stage 11, RNA in situ)
- RnrS: (embryonic stage 11, RNA in situ); (embryonic stage 9, RNA in situ); 2 more
- Doc1: (embryonic stage 10, RNA in situ); (embryonic stage 12, RNA in situ); 2 more
- Iswi: (embryonic stage 10, RNA in situ); (embryonic stage 11, RNA in situ); 2 more
- CG6340: (embryonic stage 11, RNA in situ); (embryonic stage 12, RNA in situ)
- polybromo (polybromo): (embryonic stage 12, RNA in situ); (embryonic stage 11, RNA in situ)
- Tao: (embryonic stage 11, RNA in situ); (embryonic stage 12, RNA in situ)
- CG13894 (uncharacterized protein): (embryonic stage 12, RNA in situ); (embryonic stage 10, RNA in situ); 2 more
- sktl: (embryonic stage 12, RNA in situ); (embryonic stage 10, RNA in situ); 2 more
- Ndfip: (embryonic stage 9, RNA in situ); (embryonic stage 10, RNA in situ); 2 more
- CG8726: (embryonic stage 12, RNA in situ); (embryonic stage 11, RNA in situ)
- stau: (embryonic stage 11, RNA in situ); (embryonic stage 10, RNA in situ); 2 more
- E2f1: (embryonic stage 12, RNA in situ); (embryonic stage 9, RNA in situ); 2 more
- Ctr9: (embryonic stage 10, RNA in situ); (embryonic stage 9, RNA in situ); 2 more
- MED4: (embryonic stage 12, RNA in situ); (embryonic stage 11, RNA in situ)
- porin: (embryonic stage 11, RNA in situ); (embryonic stage 10, RNA in situ); 2 more
- elB: (embryonic stage 11, RNA in situ); (embryonic stage 12, RNA in situ)
- Gcn5: (embryonic stage 11, RNA in situ); (embryonic stage 12, RNA in situ)
- E(spl)m8-HLH: (embryonic stage 9, RNA in situ); (embryonic stage 10, RNA in situ)
- Rfx: (embryonic stage 12, RNA in situ); (embryonic stage 11, RNA in situ)
- Stat92E (Signal-transducer and activator of transcription protein at 92E): (embryonic stage 9, RNA in situ); (embryonic stage 10, RNA in situ)
- CtIP (CTBP-interacting protein): (embryonic stage 12, RNA in situ); (embryonic stage 11, RNA in situ)
- Src64B: (embryonic stage 12, RNA in situ); (embryonic stage 11, RNA in situ)
- Gen: (embryonic stage 11, RNA in situ); (embryonic stage 9, RNA in situ); 2 more
- scaf6 (SR-related CTD associated factor 6): (embryonic stage 11, RNA in situ); (embryonic stage 12, RNA in situ)
- Pitslre: (embryonic stage 11, RNA in situ); (embryonic stage 12, RNA in situ)
- Arp1: (embryonic stage 11, RNA in situ); (embryonic stage 12, RNA in situ)
- wg: (embryonic stage 10, RNA in situ); (embryonic stage 9, RNA in situ); 2 more
- Btk: (embryonic stage 9, RNA in situ); (embryonic stage 11, RNA in situ); 2 more
- mei-38: (embryonic stage 12, RNA in situ); (embryonic stage 11, RNA in situ)
- pths: (embryonic stage 12, RNA in situ); (embryonic stage 10, RNA in situ); 2 more
- tkv: (embryonic stage 11, RNA in situ); (embryonic stage 12, RNA in situ); 2 more
- ind: (embryonic stage 9, RNA in situ); (embryonic stage 10, RNA in situ); 2 more
- Pif1A: (embryonic stage 9, RNA in situ); (embryonic stage 12, RNA in situ); 2 more
- CSN3: (embryonic stage 10, RNA in situ); (embryonic stage 12, RNA in situ); 2 more
- CG42699: (embryonic stage 12, RNA in situ); (embryonic stage 9, RNA in situ); 2 more
- Pdk1 (Phosphoinositide-dependent kinase 1): (embryonic stage 9, RNA in situ); (embryonic stage 10, RNA in situ)
- mars: (embryonic stage 12, RNA in situ); (embryonic stage 10, RNA in situ); 2 more
- Fer2: (embryonic stage 12, RNA in situ); (embryonic stage 11, RNA in situ)
- CG7182: (embryonic stage 9, RNA in situ); (embryonic stage 10, RNA in situ); 2 more
- Nup93-2: (embryonic stage 12, RNA in situ); (embryonic stage 11, RNA in situ)
- Ibf2: (embryonic stage 11, RNA in situ); (embryonic stage 12, RNA in situ)
- acj6: (embryonic stage 11, RNA in situ); (embryonic stage 12, RNA in situ)
- Hey (Hairy/E(spl)-related with YRPW motif): (embryonic stage 11, RNA in situ); (embryonic stage 12, RNA in situ)
- CG31650: (embryonic stage 11, RNA in situ); (embryonic stage 12, RNA in situ)
- CG6983: (embryonic stage 11, RNA in situ); (embryonic stage 12, RNA in situ)
- Oseg4: (embryonic stage 12, RNA in situ); (embryonic stage 11, RNA in situ)
- homer: (embryonic stage 12, RNA in situ); (embryonic stage 9, RNA in situ); 2 more
- CG7800: (embryonic stage 10, RNA in situ); (embryonic stage 9, RNA in situ)
- CG11007: (embryonic stage 12, RNA in situ); (embryonic stage 11, RNA in situ); 2 more
- hang: (embryonic stage 11, RNA in situ); (embryonic stage 12, RNA in situ); 2 more
- toy: (embryonic stage 10, RNA in situ); (embryonic stage 9, RNA in situ); 2 more
- mab-21: (embryonic stage 9, RNA in situ); (embryonic stage 11, RNA in situ); 2 more
- fra: (embryonic stage 11, RNA in situ); (embryonic stage 10, RNA in situ); 2 more
- capt: (embryonic stage 11, RNA in situ); (embryonic stage 12, RNA in situ)
- snRNP-U1-70K: (embryonic stage 12, RNA in situ); (embryonic stage 11, RNA in situ)
- Cdk1: (embryonic stage 11, RNA in situ); (embryonic stage 10, RNA in situ); 2 more
- gro: (embryonic stage 11, RNA in situ); (embryonic stage 12, RNA in situ)
- Cp190: (embryonic stage 10, RNA in situ); (embryonic stage 12, RNA in situ); 2 more
- dock (dreadlocks): (embryonic stage 12, RNA in situ); (embryonic stage 11, RNA in situ)
- slim: (embryonic stage 12, RNA in situ); (embryonic stage 11, RNA in situ)
- dbo: (embryonic stage 11, RNA in situ); (embryonic stage 12, RNA in situ); 2 more
- Dlc90F: (embryonic stage 12, RNA in situ); (embryonic stage 10, RNA in situ); 2 more
- Sf3b6: (embryonic stage 10, RNA in situ); (embryonic stage 9, RNA in situ); 2 more
- wntD: (embryonic stage 11, RNA in situ); (embryonic stage 9, RNA in situ); 2 more
- Bacc: (embryonic stage 11, RNA in situ); (embryonic stage 12, RNA in situ)
- CG13912: (embryonic stage 11, RNA in situ); (embryonic stage 9, RNA in situ); 2 more
- spidey: (embryonic stage 9, RNA in situ); (embryonic stage 12, RNA in situ); 2 more
- CG15258: (embryonic stage 11, RNA in situ); (embryonic stage 12, RNA in situ)
- crol: (embryonic stage 11, RNA in situ); (embryonic stage 12, RNA in situ)
- bard: (embryonic stage 9, RNA in situ); (embryonic stage 10, RNA in situ)
- MAGE: (embryonic stage 9, RNA in situ); (embryonic stage 12, RNA in situ); 2 more
- Wdr82: (embryonic stage 12, RNA in situ); (embryonic stage 11, RNA in situ)
- maf-S: (embryonic stage 11, RNA in situ); (embryonic stage 12, RNA in situ)
- trx: (embryonic stage 9, RNA in situ); (embryonic stage 12, RNA in situ); 2 more
- prod: (embryonic stage 12, RNA in situ); (embryonic stage 11, RNA in situ)
- CG2656: (embryonic stage 12, RNA in situ); (embryonic stage 11, RNA in situ)
- emei: (embryonic stage 9, RNA in situ); (embryonic stage 11, RNA in situ); 2 more
- bwa: (embryonic stage 10, RNA in situ); (embryonic stage 9, RNA in situ); 2 more
- Rbbp5: (embryonic stage 9, RNA in situ); (embryonic stage 10, RNA in situ)
